# Positive Regulation of Macromolecule Metabolic Process (GO:0010604)

Organism: Homo sapiens
Source: Enrichr library GO Biological Process 2026
Set type: genes annotated to a Gene Ontology biological process
Resource: http://www.geneontology.org/

Genes (32):
- AKT1 (AKT serine/threonine kinase 1)
- ANXA2 (annexin A2)
- APP (amyloid beta precursor protein)
- CHRNA7 (cholinergic receptor nicotinic alpha 7 subunit)
- CSF1 (colony stimulating factor 1)
- DTX3L (deltex E3 ubiquitin ligase 3L)
- ECE1 (endothelin converting enzyme 1)
- EIF4G1 (eukaryotic translation initiation factor 4 gamma 1)
- HAMP (hepcidin antimicrobial peptide)
- INHBA (inhibin subunit beta A)
- INPP5F (inositol polyphosphate-5-phosphatase F)
- ITCH (itchy E3 ubiquitin protein ligase)
- KLF2 (KLF transcription factor 2)
- KLF4 (KLF transcription factor 4)
- LAPTM5 (lysosomal protein transmembrane 5)
- MAP2K5 (mitogen-activated protein kinase kinase 5)
- MAPK7 (mitogen-activated protein kinase 7)
- MAPK8 (mitogen-activated protein kinase 8)
- MTPN (myotrophin)
- NSF (N-ethylmaleimide sensitive factor, vesicle fusing ATPase)
- PLA2G10 (phospholipase A2 group X)
- POPDC1 (popeye domain cAMP effector 1)
- PTPN1 (protein tyrosine phosphatase non-receptor type 1)
- RAB29 (RAB29, member RAS oncogene family)
- RAMP3 (receptor activity modifying protein 3)
- SCRIB (scribble planar cell polarity protein)
- SNCA (synuclein alpha)
- TGFB1 (transforming growth factor beta 1)
- UHRF1 (ubiquitin like with PHD and ring finger domains 1)
- VAMP3 (vesicle associated membrane protein 3)
- WFS1 (wolframin ER transmembrane glycoprotein)
- WNT7A (Wnt family member 7A)
